mmu-miR-433*
Mus musculus, miRecords validated targets

Validated targets (1):
- Rtl1 (retrotransposon Gaglike 1): PMID 15854907
